GO0016197 endosomal transport
Rattus norvegicus, miEAA, miRWalk GO mature

microRNAs (2):
rno-miR-146a-5p, rno-miR-128-3p
